Organism: Caenorhabditis elegans
Source: Alliance of Genome Resources disease annotations
Further genes annotated only to more specific terms: 429
Evidence codes: IEA electronic annotation; IMP mutant phenotype

Associated genes (66):
- cyp-33D3 (CYtochrome P450 family): implicated via orthology, IEA based on CYP2C19 (Hsa)
- dhs-28 (Ketoreductase domain-containing protein): implicated via orthology, IEA based on FOX2 (Sce)
- cyp-34A10 (CYtochrome P450 family): implicated via orthology, IEA based on CYP2C19 (Hsa)
- cyp-35D1 (putative cytochrome P450 cyp-35D1): implicated via orthology, IEA based on CYP2C19 (Hsa)
- dach-1 (CYtochrome P450 family): implicated via orthology, IEA based on CYP2C19 (Hsa)
- cyp-34A8 (CYtochrome P450 family): implicated via orthology, IEA based on CYP2C19 (Hsa)
- cyp-33C7 (CYtochrome P450 family): implicated via orthology, IEA based on CYP2C19 (Hsa)
- T28F3.5 (acetyl-CoA carboxylase): implicated via orthology, IEA based on ACACA (Hsa)
- cyp-33A1 (CYtochrome P450 family): implicated via orthology, IEA based on CYP2C19 (Hsa)
- W03F9.4 (Choline/carnitine acyltransferase domain-containing protein): implicated via orthology, IEA based on CPT1A (Hsa)
- gldi-2 (EGF-like domain-containing protein): implicated via orthology, IEA based on Ldlr (Rno)
- cyp-35A1 (CYtochrome P450 family): implicated via orthology, IEA based on CYP2C19 (Hsa)
- cyp-23A1 (CYtochrome P450 family): implicated via orthology, IEA based on CYP2C19 (Hsa)
- cyp-34A2 (CYtochrome P450 family): implicated via orthology, IEA based on CYP2C19 (Hsa)
- cyp-33E1 (CYtochrome P450 family): implicated via orthology, IEA based on CYP2C19 (Hsa)
- cyp-35B2 (CYtochrome P450 family): implicated via orthology, IEA based on CYP2C19 (Hsa)
- sams-1 (putative S-adenosylmethionine synthase 1): implicated, IMP (ok3033) PMID:21389045
- lim-7 (LIM/homeobox protein lim-7): marker via orthology, IEA based on Isl1 (Rno)
- qns-1 (Glutamine-dependent NAD(+) synthetase;NAD/GMP synthase domain-containing protein): implicated via orthology, IEA based on NADSYN1 (Hsa)
- cyp-33C12 (CYtochrome P450 family): implicated via orthology, IEA based on CYP2C19 (Hsa)
- pod-2 (acetyl-CoA carboxylase;biotin carboxylase): implicated via orthology, IEA based on ACACA (Hsa)
- cyp-33C5 (CYtochrome P450 family): implicated via orthology, IEA based on CYP2C19 (Hsa)
- cyp-33D1 (CYtochrome P450 family): implicated via orthology, IEA based on CYP2C19 (Hsa)
- dif-1 (Protein dif-1): implicated via orthology, IEA based on CRC1 (Sce)
- lpin-1 (LNS2/PITP domain-containing protein): implicated via orthology, IEA based on PAH1 (Sce)
- nadk-1 (NAD(+) kinase): implicated via orthology, IEA based on NADK2 (Hsa)
- cyp-33E2 (CYtochrome P450 family): implicated via orthology, IEA based on CYP2C19 (Hsa)
- cyp-35A5 (CYtochrome P450 family): implicated via orthology, IEA based on CYP2C19 (Hsa)
- cyp-33C9 (CYtochrome P450 family): implicated via orthology, IEA based on CYP2C19 (Hsa)
- ech-1.2 (Trifunctional enzyme subunit alpha, mitochondrial): implicated via orthology, IEA based on Mtpα (Dme)
- cyp-34A9 (CYtochrome P450 family): implicated via orthology, IEA based on CYP2C19 (Hsa)
- cyp-33C11 (CYtochrome P450 family): implicated via orthology, IEA based on CYP2C19 (Hsa)
- cpt-2 (Calponin-homology (CH) domain-containing protein;Choline/carnitine acyltransferase domain-containing protein): implicated via orthology, IEA based on CPT2 (Hsa)
- ech-1.1 (Trifunctional enzyme subunit alpha, mitochondrial): implicated via orthology, IEA based on Mtpα (Dme)
- cyp-34A7 (CYtochrome P450 family): implicated via orthology, IEA based on CYP2C19 (Hsa)
- cpt-1 (carnitine O-palmitoyltransferase): implicated via orthology, IEA based on CPT1A (Hsa)
- npr-7 (G-protein coupled receptors family 1 profile domain-containing protein): implicated via orthology, IEA based on NPY5R (Hsa)
- cyp-35C1 (CYtochrome P450 family): implicated via orthology, IEA based on CYP2C19 (Hsa)
- gpdh-2 (Glycerol-3-phosphate dehydrogenase;putative glycerol-3-phosphate dehydrogenase 2): implicated via orthology, IEA based on GPD1 (Hsa)
- fitm-2 (Acyl-coenzyme A diphosphatase FITM2): implicated via orthology, IEA based on Fitm (Dme)
- cyp-36A1 (putative cytochrome P450 CYP36A1): implicated via orthology, IEA based on CYP2C19 (Hsa)
- npr-8 (G-protein coupled receptors family 1 profile domain-containing protein;putative G-protein coupled receptor npr-8): implicated via orthology, IEA based on NPY5R (Hsa)
- cyp-33C6 (CYtochrome P450 family): implicated via orthology, IEA based on CYP2C19 (Hsa)
- cyp-33C8 (CYtochrome P450 family): implicated via orthology, IEA based on CYP2C19 (Hsa)
- pmt-1 (Phosphoethanolamine N-methyltransferase 1): implicated, IMP PMID:21389045
- cyp-33C1 (CYtochrome P450 family): implicated via orthology, IEA based on CYP2C19 (Hsa)
- nhr-2 (Nuclear hormone receptor family member nhr-2): implicated via orthology, IEA based on PPARA (Hsa)
- cyp-35A4 (CYtochrome P450 family): implicated via orthology, IEA based on CYP2C19 (Hsa)
- cyp-34A5 (CYtochrome P450 family): implicated via orthology, IEA based on CYP2C19 (Hsa)
- cyp-33C2 (CYtochrome P450 family): implicated via orthology, IEA based on CYP2C19 (Hsa)
- fat-3 (Delta(6)-fatty-acid desaturase fat-3;Fatty acid desaturase domain-containing protein): implicated, IMP (wa22) PMID:32961767
- cyp-35B3 (CYtochrome P450 family): implicated via orthology, IEA based on CYP2C19 (Hsa)
- cyp-35B1 (CYtochrome P450 family): implicated via orthology, IEA based on CYP2C19 (Hsa)
- cyp-34A6 (CYtochrome P450 family): implicated via orthology, IEA based on CYP2C19 (Hsa)
- cyp-34A1 (CYtochrome P450 family): implicated via orthology, IEA based on CYP2C19 (Hsa)
- mthf-1 (putative methylenetetrahydrofolate reductase (NADPH)): implicated, IMP (gk465) PMID:29858166
- cyp-35A2 (CYtochrome P450 family): implicated via orthology, IEA based on CYP2C19 (Hsa)
- nadk-2 (NAD kinase 2, mitochondrial): implicated via orthology, IEA based on NADK2 (Hsa)
- cyp-33C3 (CYtochrome P450 family): implicated via orthology, IEA based on CYP2C19 (Hsa)
- hadb-1 (putative 3-ketoacyl-CoA thiolase): implicated via orthology, IEA based on Mtpβ (Dme)
- cyp-33B1 (CYtochrome P450 family): implicated via orthology, IEA based on CYP2C19 (Hsa)
- cyp-33C4 (CYtochrome P450 family): implicated via orthology, IEA based on CYP2C19 (Hsa)
- dhcr-24 (Delta(24)-sterol reductase;Delta(24)-sterol reductase homolog dhcr-24): implicated via orthology, IEA based on DHCR24 (Hsa)
- mvk-1 (GHMP kinase C-terminal domain-containing protein): implicated via orthology, IEA based on MVK (Hsa)
- gpdh-1 (Glycerol-3-phosphate dehydrogenase): implicated via orthology, IEA based on GPD1 (Hsa)
- cyp-35A3 (CYtochrome P450 family): implicated via orthology, IEA based on CYP2C19 (Hsa)

Disease: lipid metabolism disorder
An inherited metabolic disorder that involves the creation and degradation of lipids.
Identifier: DOID:3146
Synonyms: fatty acid metabolism disorder; lipid metabolism disorders; lipid metabolism, inborn error; lipid metabolism, inborn errors
Parent terms: is a disease of metabolism; is a inherited metabolic disorder
Child terms with annotated genes: Barth syndrome (2); peroxisomal acyl-CoA oxidase deficiency (6); carnitine palmitoyltransferase II deficiency (1); alpha-methylacyl-CoA racemase deficiency (2); syndromic X-linked intellectual disability type 10 (1); long chain 3-hydroxyacyl-CoA dehydrogenase deficiency (2); mitochondrial short-chain enoyl-CoA hydratase 1 deficiency (2); desmosterolosis (1); medium chain acyl-CoA dehydrogenase deficiency (3); very long chain acyl-CoA dehydrogenase deficiency (1); multiple congenital anomalies-hypotonia-seizures syndrome (4); rhizomelic chondrodysplasia punctate type 4 (1); carnitine palmitoyltransferase I deficiency (2); mitochondrial trifunctional protein deficiency (3); carnitine-acylcarnitine translocase deficiency (1); CK syndrome (1); Refsum disease (4); familial hyperlipidemia (153); hypolipoproteinemia (7); Smith-Lemli-Opitz syndrome (2); steroid inherited metabolic disorder (43); lipomatosis (9); xanthomatosis (2); cerebrotendinous xanthomatosis (1); lipodystrophy (27); Dyslipidemias (159); Glycosylphosphatidylinositol Deficiency (10); lipid storage disease (341)
